Organism: Homo sapiens
Source: miEAA, GO Annotations indirect mature

microRNAs (1):
hsa-miR-26b-5p

microRNA set: galanin-activated signaling pathway (GO:0090663)
